FLOMOXEF
Homo sapiens, Probes & Drugs

Targets (7):
- MRCA: inhibitor; drug target
- DACC: inhibitor; drug target
- DACA: inhibitor; drug target
- DACB: inhibitor; drug target
- MRDA: inhibitor; drug target
- FTSI: inhibitor; drug target
- MRCB: inhibitor; drug target
